GO term: DNA-(apurinic or apyrimidinic site) endonuclease activity
Species: Pseudomonas aeruginosa PAO1
Database: Gene Ontology annotations
Description: Catalysis of the cleavage of the C-O-P bond in the AP site created when DNA glycosylase removes a damaged base, involved in the DNA base excision repair pathway (BER).
Identifier: GO:0003906
Synonyms: abasic deoxyendoribonuclease activity; AP deoxyendoribonuclease activity; apurinic deoxyendoribonuclease activity; apurinic/apyrimidinic endodeoxyribonuclease activity; apyrimidinic deoxyendoribonuclease activity; deoxyribonuclease (apurinic or apyrimidinic) activity
Parent terms: is a DNA endonuclease activity
Child terms with annotated genes: class I DNA-(apurinic or apyrimidinic site) endonuclease activity (2)
Aspect: molecular function
Evidence codes: IBA biological aspect of ancestor; IEA electronic annotation

Genes annotated directly (3):
- crc (catabolite repression control protein): enables, IBA
- mutM (formamidopyrimidine-DNA glycosylase): enables, IEA; IBA
- nth (endonuclease III): enables, IEA
